protein serine/threonine kinase activity
Candida tropicalis MYA-3404, Gene Ontology annotations

Catalysis of the reactions: ATP + protein serine = ADP + protein serine phosphate, and ATP + protein threonine = ADP + protein threonine phosphate.

Identifier: GO:0004674
Parent terms: is a protein kinase activity
Child terms with annotated genes: cyclic nucleotide-dependent protein kinase activity (2); cyclin-dependent protein serine/threonine kinase activity (2); eukaryotic translation initiation factor 2alpha kinase activity (1); diacylglycerol-dependent serine/threonine kinase activity (1); MAP kinase activity (5); MAP kinase kinase kinase activity (1); MAP kinase kinase kinase kinase activity (1); calcium-dependent protein serine/threonine kinase activity (1)
Aspect: molecular function
Evidence codes: IEA electronic annotation

Genes annotated directly: enables, IEA (95):
BUB1 BCK1 RIO2 CSK1 MKC1 CTRG_01951 MEC1 DUN1 CMK1 CTRG_03949 YAK1 CST20 CTRG_02790 CLA4 CTRG_02355 RIM15 KIC1 STE11 KIN3 CRK1 CKA1 YCK2 DBF2 CTRG_03523 RCK2
CEK1 CEK2 TEL1 CTRG_01283 CTRG_05043 CTRG_03167 PBS2 HRK1 PHO85 KIN2 NPR1 CTRG_04080 RIM11 GIN4 CTRG_04253 IPL1 AKL1 CTRG_00903 CBK1 HOG1 GCN2 CTRG_04272 CTRG_04535 RAD53 PKH3
SNF1 CTRG_04174 CAK1 CTRG_02649 CTRG_01589 HRR25 HST7 MKK2 SSK2 PRR2 SSN3 SWE1 ATG1 CDC15 CTRG_02916 PRK1 CDC28 PKC1 IME2 CTRG_04213 CTRG_05553 CTRG_03439 HSL1 PTK2 CTRG_01908
TPK1 FUN31 CTRG_02793 IRE1 CTRG_04016 CMK2 TPK2 CDC5 CTRG_01703 CTRG_00651 CKA2 CTRG_02406 CTRG_03316 MPS1 CTRG_04262 CTRG_05504 KSP1 KNS1 SCH9 CDC7
